# MSpapppa

Organism: Caenorhabditis elegans
Source: WormBase anatomy annotations

embryonic cell

Genes expressed here (2):
- elt-6 (Transcription factor elt-6): WBPaper00004833
- egl-18 (Putative transcription factor egl-18): WBPaper00004833

Identifier: WBbt:0005979
Parent terms: is a embryonic cell
